Gene set: GOBP_REGULATION_OF_RNA_POLYMERASE_II_TRANSCRIPTION_PREINITIATION_COMPLEX_ASSEMBLY
Species: Homo sapiens
Database: MSigDB 2026.2.Hs, GO biological process
Description: regulation of RNA polymerase II transcription preinitiation complex assembly
Exact source: GO:0045898

Members (9):
- THRA (thyroid hormone receptor alpha)
- TP53 (tumor protein p53)
- CAND1 (cullin associated and neddylation dissociated 1)
- SUB1 (SUB1 regulator of transcription)
- CREB1 (cAMP responsive element binding protein 1)
- DRAP1 (DR1 associated protein 1)
- PSMC6 (proteasome 26S subunit, ATPase 6)
- HMGB1 (high mobility group box 1)
- DR1 (down-regulator of transcription 1)
